Set: GOMF_G_QUADRUPLEX_UNWINDING_ACTIVITY
Species: Mus musculus
Database: MSigDB 2026.2.Mm, GO molecular function
Description: G-quadruplex unwinding activity
Exact source: GO:0160225

Members (6):
- Brip1 (BRCA1 interacting protein C-terminal helicase 1)
- Ddx11 (DEAD/H box helicase 11)
- Dhx36 (DEAH-box helicase 36)
- Dhx9 (DExH-box helicase 9)
- Hltf (helicase-like transcription factor)
- Pif1 (PIF1 5'-to-3' DNA helicase)
